Disease: Pseudohermaphroditism
Species: Homo sapiens
Database: DisGeNET, all sources
UMLS: C0033804
Class: Congenital Abnormality

Score 0.3 or more (5):
- HSD17B3 (hydroxysteroid 17-beta dehydrogenase 3)
- LHCGR (luteinizing hormone/choriogonadotropin receptor)
- AKR1C1 (aldo-keto reductase family 1 member C1)
- AKR1C2 (aldo-keto reductase family 1 member C2)
- AKR1C3 (aldo-keto reductase family 1 member C3)

Score 0.1 to 0.3 (3):
GTF2A1L, STON1-GTF2A1L, HSD17B3-AS1

Score below 0.1, mostly text-mined (8):
SRD5A2, AMH, AMHR2, CYP17A1, CYP19A1, TPH1, WT1, RSPO1
